Organism: Candida albicans SC5314
Source: Gene Ontology annotations
Aspect: molecular function
Evidence codes: IEA electronic annotation

Genes annotated directly: enables, IEA (5):
- GPX1 (Gpx1p)
- GTT13 (Gtt13p)
- GPX2 (Gpx2p)
- GPX3 (Gpx3p)
- TRP99 (Trp99p)

GO term: glutathione peroxidase activity
Catalysis of the reaction: 2 glutathione + H2O2 = oxidized glutathione + 2 H2O.
Identifier: GO:0004602
Parent terms: is a peroxidase activity
